microRNA set: hair follicle placode formation (GO:0060789)
Species: Homo sapiens
Database: miEAA, GO Annotations indirect mature

microRNAs (15):
hsa-let-7f-5p, hsa-miR-1-3p, hsa-miR-145-5p, hsa-miR-149-5p, hsa-miR-24-3p, hsa-miR-30a-5p, hsa-miR-34a-5p, hsa-miR-449a, hsa-miR-449b-5p, hsa-miR-455-3p, hsa-miR-520h, hsa-miR-615-3p, hsa-miR-671-5p, hsa-miR-874-3p, hsa-miR-92a-3p
